Organism: Drosophila melanogaster
Source: Gene Ontology annotations
Aspect: molecular function
Evidence codes: IBA biological aspect of ancestor

Genes annotated directly (1):
- Dhpr (Dihydropteridine reductase): enables, IBA

GO term: NADPH binding
Binding to the reduced form, NADPH, of nicotinamide-adenine dinucleotide phosphate, a coenzyme involved in many redox and biosynthetic reactions.
Identifier: GO:0070402
Synonyms: NADP (reduced) binding; reduced NADP binding; reduced nicotinamide adenine dinucleotide phosphate binding
Parent terms: is a anion binding; is a NADP binding
